Sertoli cell-only syndrome
Saccharomyces cerevisiae S288C, Alliance of Genome Resources disease annotations

A male infertility disease characterized by male sterility, has material basis in azospermia without abnormal sexual development.

Identifier: DOID:0050457
Synonyms: Del Castillo syndrome; germinal cell aplasia
Parent terms: is a male infertility; is a syndrome
Evidence codes: IEA electronic annotation

Associated genes (3):
- DBP1 (putative DEAD-box ATP-dependent RNA helicase DBP1): implicated via orthology, IEA based on bel (Dme)
- DED1 (DEAD-box ATP-dependent RNA helicase DED1): implicated via orthology, IEA based on bel (Dme)
- DMC1 (recombinase DMC1): implicated via orthology, IEA based on Dmc1 (Mmu)
